Disease: Holoprosencephaly 13, X-linked
Species: Saccharomyces cerevisiae S288C
Database: Alliance of Genome Resources disease annotations
Description: A holoprosencephaly characterized by midline developmental defects that mainly affect the brain and craniofacial structure that has material basis in heterozygous mutation in the STAG2 gene on chromosome Xq25.
Identifier: DOID:0060954
Synonyms: Holoprosencephaly 13; HPE13
Parent terms: is a X-linked dominant disease; is a X-linked recessive disease; is a holoprosencephaly
Evidence codes: IEA electronic annotation

Associated genes (1):
- IRR1 (cohesin subunit IRR1): implicated via orthology, IEA based on STAG2 (Hsa)
